Oligogenic inheritance
Homo sapiens, Human Phenotype Ontology gene annotations

A type of multifactorial inheritance governed by the simultaneous action of a few gene loci. It is recommended this term be used for traits governed by three loci, although it is noted that usage of this term in the literature is not uniform.

Identifier: HP:0010983
Parent terms: is a Non-Mendelian inheritance

Genes with this phenotype in their diseases (1):
- FLRT3 (fibronectin leucine rich transmembrane protein 3): hypogonadotropic hypogonadism 21 with or without anosmia (OMIM:615271)
